# LHX1 (LIM homeobox 1)

Organism: Homo sapiens
Source: ChEA3 tissue library, heart
Content: genes co-expressed with the factor in samples of this tissue

Co-expressed genes (300):
SHISAL2B, DLL3, FGF17, NTS, MESP2, CER1, WNT3A, EOMES, EVX1, DKK4, TBX6, NOTUM, MIXL1, SP5, GRP, GSC, HMX1, MEPE, TAGLN3, TNS4, CA2, RIPPLY2, LZTS1, MSGN1, MESP1,
WNT8A, APLNR, ZAP70, MIR9-1HG, TBXT, HPDL, GAPDHP37, GAPDHP46, CDX4, TMPRSS11E, CYP26A1, ZIC2, CHGA, TCF7, KRT16P1, SNAI1, GAD1, DRD5, CTD-2311M21.2, EMX1, GAL, GAPDHP44, RFPL2, COL9A2, CNGA4,
GLIPR1L1, MMP9, KRT16P3, PRR23D1, FZD10, DLX2, GAPDHP29, ADRA2C, KCNF1, AC019097.7, CDX1, RP11-44N17.1, KCNK17, CNTFR, ARHGAP40, NCAN, GAPDHP63, CDC20P1, P3H2, BCL2L12, LIMD2, RASSF10, VAX1, GNG4, NODAL,
RRP9, KCNG1, KIF21B, VRTN, CORO2A, SP7, RPSAP53, OTX2, PSRC1, HSPA8P8, INAVA, DUSP4, SPATA16, AC018738.2, MSX1, RPL5P8, PLSCR2, CDX2, RAB25, PROKR1, CDC20, PIMREG, ST8SIA3, ZWINT, GMPSP1,
LLNLF-173C4.2, MACROH2A2, TMPRSS2, MYBL2, CTB-147C22.3, KRT16P2, PYDC1, CNTNAP2, DRC7, TUBB2B, PDE6G, SLC35F3, NUDT15, GALNT14, TGIF1, SMIM24, CDCA8, IGLON5, NUDT10, C1orf94, NECAB2, RNASEH2A, FOXA3, FBL, MIS18A,
FGF4, UBE2C, AUNIP, KCNK5, CCNB1, SLC25A13, CHRNA3, PRELID1P1, KIF5C, FSCN1, APOC1, KCNQ2, CRYBB1, CENPV, CDCA4, CRYGN, NPM1P9, NETO2, TMEM216, PKMYT1, ZFP42, RP11-147K6.2, AC007365.4, ITPRIPL1, DEPDC1B,
CD1D, CAPG, HMGA1P1, ETV4, RPSA, SHMT1, RPL29P2, CRABP2, TEDC2, CDCA5, UBE2SP2, SFN, DBF4, BARX1, CDC25C, LSR, CDCA7, HMGB3, PAICS, GAL3ST1, RBP1, TTLL4, RP11-51O6.1, OR52A1, TUBB,
JPT2, WNT3, RUBCNL, ABRACL, OCIAD2, CCNE1, ADGRB1, UGT3A2, KDF1, CENPH, RPL17P20, RCE1, RAD54L, ALYREF, FKBP1B, SLC32A1, GMNN, LMNB1, PSKH2, TRBC2, WFDC2, LSM2, HS3ST3A1, ZIC3, EPHX3,
NUDT1, RAD51, ESPL1, CKS1B, EXOSC3, PASK, RP4-765C7.2, SLC5A6, SNRPB, SPRY4, ELOVL6, LGALS7B, SPMIP5, NKAIN1, SELENOV, SNRPD1, AC022182.2, RAB38, RPS7P10, MND1, STIL, TNFRSF11A, HAUS1, FOXN4, PRR23D2,
FOXH1, UTP18, NPM1, FEN1, B3GAT1, KIFC1, FANCD2, GPR143, SACK1H, EPCAM, TMEM132D, EBI3, RP11-34P13.15, ORC1, GINS2, MYO19, FANCI, SSC4D, GBX2, RPS2, SACK1D, CENPU, CCNB2, SKA3, SALL4,
BORA, INA, CXCR4, ZNF165, STX3, C11orf98, SOCS1, PYM1, AC079250.1, UNC93B6, FAM86C2P, HMGA1, MCM7, DLGAP5, SRSF7, PDE9A, MAGEB17, RP11-169K16.8, ZNF695, SPMIP8, ZNF48, TUBB8B, SSRP1, HJURP, ALPL,
HAPLN4, NKX1-2, AP1M2, PLK1, TUBB3, CDC25A, SNRPA, RP11-554D14.4, PPIAP31, RPSAP11, FABP5P1, SSBP3, FGFR4, SOX17, NLE1, TCERG1L, TESMIN, CDC6, CCKBR, KCNH8, RP11-40A7.2, EPHA1, LSM6, UMPS, SF3A3
